Organism: Mus musculus
Source: Alliance of Genome Resources disease annotations
Evidence codes: IEA electronic annotation

Associated genes (2):
- Cd68 (CD68 antigen): marker via orthology, IEA based on CD68 (Hsa)
- Cd163 (CD163 antigen): marker via orthology, IEA based on CD163 (Hsa)

Disease: diverticulitis of colon
A colonic disease characterized by the formation and inflammation of diverticula within the colon wall.
Identifier: DOID:13254
Synonyms: colonic diverticular disease; colonic diverticulitis
Parent terms: is a colonic disease; is a diverticulitis; is a Colonic Diverticulosis
